Compound: PD090619
Species: Homo sapiens
Database: Probes & Drugs

Targets (4):
- OPRD1 (opioid receptor delta 1): cellular pActivity 5.77
- OPRK1 (opioid receptor kappa 1): biochemical pActivity 7.59; cellular pActivity 7.58
- OPRL1 (opioid related nociceptin receptor 1): cellular pActivity 9.15
- OPRM1 (opioid receptor mu 1): cellular pActivity 6.99
